Organism: Xenopus tropicalis
Source: Gene Ontology annotations
Aspect: biological process
Evidence codes: IEA electronic annotation

Genes annotated directly (1):
- mthfd1l (methylenetetrahydrofolate dehydrogenase (NADP+ dependent) 1 like): acts upstream of or within, IEA

Further genes annotated to more specific terms (127):
aasdhppt, abhd1, abhd2, abhd3, acaca, acacb, acly, acsf3, acsm3, agxt, akr1d1, aldh18a1, aldh1a1, aldh1a2, aldh1a3, alox5ap, asah2, asl, asns, ass1, carns1, cbr4, cbs, cth, cyp39a1,
cyp7a1, cyp7b1, dhrs9, dpyd, elovl1, elovl2, elovl3, elovl4, elovl5, elovl6, elovl7, fads1, fads2, fasn, gad1, gad1.2, gad2, gamt, gatm, ggt5, gls, gls2, glull, glull.1, got1,
haao, hacd1, hacd2, hacd3, hacd4, hacl2, hsd17b12, hsd17b8, kmo, kynu, lias, lipc, lipg, LOC100127860, LOC100486017, LOC100486161, LOC100487482, LOC100488279, LOC100489174, LOC100498257, LOC101733882, LOC394967, lpl, lta4h, ltc4s,
ltc4s.2, mcat, MGC115163, MGC75760, mgst2, mlycd, mthfd1, mthfr, mtr, nags, nanp, ndufab1, noxred1, oat, olah, osbpl3, osbpl6, otc, oxsm, pah, park7, phgdh, pnlip, pnliprp1, pnliprp2,
pnliprp3, prxl2b, psat1, psph, ptges, ptges2, ptges3, ptgis, ptgs1, ptgs2, pycr1, pycr3, rbp1, rgn, scd, sephs1, sephs3, shmt1, shmt2, srr, stag1, tecr, tecrl2, ugdh, ugdhl,
upb1, uros

GO term: carboxylic acid biosynthetic process
The chemical reactions and pathways resulting in the formation of carboxylic acids, any organic acid containing one or more carboxyl (-COOH) groups.
Identifier: GO:0046394
Synonyms: carboxylic acid anabolism; carboxylic acid biosynthesis; carboxylic acid formation; carboxylic acid synthesis
Parent terms: is a carboxylic acid metabolic process; is a small molecule biosynthetic process
Child terms with annotated genes: sulfur amino acid biosynthetic process (5); UDP-glucuronate biosynthetic process (2); uroporphyrinogen III biosynthetic process (1); serine family amino acid biosynthetic process (8); aromatic amino acid biosynthetic process (1); branched-chain amino acid biosynthetic process (1); L-ascorbic acid biosynthetic process (2); carnosine biosynthetic process (1); dicarboxylic acid biosynthetic process (8); N-acetylneuraminate biosynthetic process (1); icosanoid biosynthetic process (14); monocarboxylic acid biosynthetic process (71); proteinogenic amino acid biosynthetic process (32); non-proteinogenic amino acid biosynthetic process (7)
